heparin binding
Macaca mulatta, Gene Ontology annotations

Binding to heparin, a member of a group of glycosaminoglycans found mainly as an intracellular component of mast cells and which consist predominantly of alternating alpha-(1->4)-linked D-galactose and N-acetyl-D-glucosamine-6-sulfate residues.

Identifier: GO:0008201
Parent terms: is a glycosaminoglycan binding; is a sulfur compound binding
Aspect: molecular function
Evidence codes: IBA biological aspect of ancestor; IEA electronic annotation; ISS sequence or structural similarity

Genes annotated directly (6):
- ADGRG1 (adhesion G protein-coupled receptor G1): enables, IEA; IBA; ISS
- ANG (angiogenin): enables, ISS
- APOE (apolipoprotein E): enables, IEA; ISS
- CLEC3B (C-type lectin domain family 3 member B): enables, IEA; ISS
- CXCL8 (C-X-C motif chemokine ligand 8): enables, IEA; ISS
- HBEGF (heparin binding EGF like growth factor): enables, IEA; IBA

Genes annotated directly: enables, IEA (77):
LIPI, PLA2G2D, PTCH1, LRPAP1, GPNMB, SFRP1, RTN4RL1, THBS1, APLP1, SERPINE2, CXCL11, MSTN, SELP, FBN1, RTN4R, ADAMTS5, BMP4, LPL, AAMP, RSPO3, LTF, EFEMP2, A0A5F7ZAL9, RPL22, COL5A3,
REG4, MDK, CHRD, PTPRS, CRISPLD2, VEGFA, AZU1, COL5A1, COMP, FGF10, APOB, ADAMTS15, ZNF346, CCDC80, FGFBP3, HSD17B12, APOA5, COL25A1, PCOLCE, PTPRC, ZNF207, TNXB, THBS3, FGF1, RSPO2,
F2, CXCL10, THBS4, THBS2, PF4, ELANE, TMEM41A, LIPH, GREM2, PCOLCE2, POSTN, APLP2, APP, ALK, CXCL13, SNRPA1, FURIN, TWSG1, CFH, AOC1, ADAMTS1, MPO, CTSG, PTN, FGFR1,
FGFRL1, PDCD5

Genes annotated directly: enables, IBA (14):
A0A5F8AV76, CCN1, CCN3, CCN4, CCN5, CCN6, ECM2, NELL1, NELL2, PRELP, SLIT1, SLIT3, SMOC1, SMOC2

Genes annotated directly: enables, IBA; IEA (6):
HRG, EVA1C, IMPG2, CCN2, SLIT2, NDNF
